Relations of Homo sapiens NFKBID in MSigDB transcription factor motif sets, through Pathway Commons

NFKBID has its expression controlled by ATF2; ATF4; CREB1; EBF2; ETS1; ETS2; GCM1; GTF3A; HSF1; HSF2; REL; RELA; SP1; TCF3; TFAP2A; ZIC1.